CXXC4 (CXXC finger protein 4)
Homo sapiens, ChEA3 tissue library, upper GI

Content: genes co-expressed with the factor in samples of this tissue

Co-expressed genes (300):
PIRT, SYT1, RP11-530A18.1, RPL21P47, AKR1B1P7, RP11-351O1.3, RP11-289K10.1, CDH9, RP11-1212A22.7, NONOP2, PCDHA14, DAP3P1, PCDHA12, CSNK1A1L, SNAP25, MYEF2, RP11-124G5.1, SLC10A4, TRIM26BP, CAMK1G, MESP1, ELAVL3, MLLT11, VSTM2L, NPPA,
ASPDH, KCNH1, PPM1E, HMGB1P28, UCHL1, KCNQ5, SCG2, NFU1P2, CHRNA7, TMSB10, DLX2, SVOP, FMN2, ZFPL1, NICOL1, RAB6B, SSBP3, ANK2, MARCKSL1, BRSK2, TMEM59L, GRIK2, SGIP1, RTN3, PTH2R,
TBC1D30, STMN4, DIRAS2, RP3-514P16.1, ZNF704, FAIM2, EPHA10, APC2, DCX, CLASP2, CCDC171, HMSD, TUBB2B, GNG3, HAND2, MARCHF11, ARSD, RP11-680E19.1, RNASEK-C17orf49, HAGHL, ATP6V1G2, TLX3, RPL17P49, RPS3P6, MYT1,
RTN1, PPP2R2B, TUSC1, AC018755.16, GPR22, RP11-1415C14.3, TMEM200C, RPS27P25, CHRNA3, STMN2, BEX2, CRACD, UNC79, PMCHL1, ELAVL4, ANKRD29, DCTN6, SNRPN, AC011380.8, CHRFAM7A, PABPC1L2A, SPSB4, C19orf47, NPM2, CNTNAP4,
XKR4, RP11-475I24.1, DPYSL3, DLGAP2, NPDC1, DLX5, DLG2, ATP2B3, TTC9B, HOXB3, RAB3C, FBP1, MEIS1, GPRIN1, ENO2, RGS11, SEPTIN6, DHRS4, RP11-341N2.5, PODXL2, RUSC1, TEX10, DISP3, ALK, NUDT10,
ACTL6B, MOAP1, CADM2, SCN8A, ETFB, TUBA1A, SPRYD7, SYNGR3, TMTC4, H3-3A, CACNG4, STXBP1, DYNC1I2, PHOX2B, NNAT, ANKRD26P3, PNMA1, PIANP, DLL3, DPYSL2, CELF5, CATSPERQ, SKIDA1, IAPP, PGAP4,
PCSK1N, RP11-364B14.3, GAP43, RAPGEF6, FNBP1L, RP6-159A1.2, INA, SNAP91, DNAJC24, NYAP2, PRORY, NOL4, CALM1, GAPDHP64, EEF1A1P15, MMP17, PPP1R3E, BEX1, FGF13, NXNL1, TMEM81, CASQ1, CHN1, TCEAL7, NOL3,
CALM2, RPS6KL1, RPS26P54, KCNA3, SRP14, PCDHB18P, ASCL1, GNAO1, NMNAT2, ADCY1, SARAF, FIMP1, KLHDC9, SYN1, APLP1, PAK5, NDUFB6, TCAF1, PKIA, MUC12, ATCAY, HDAC2, ALOX15, KCNK2, RP11-766F14.2,
ZSWIM5, RP11-163O19.16, STMN1, RP11-366L18.1, NELL2, MPP3, P2RX6, CACNA2D1, GABARAP, RUNDC3B, GRK3, L1CAM, BICD1, AC008072.1, CLIP3, ABCA3, ARPC4, COX20, EID1, AMIGO3, ZFP82, MAPT, CD200, CFAP20, DNAJC12,
ARL3, NSG1, EPHX2, OTOA, GPRASP2, COX5B, HSPBP1, COXFA4, B3GALT2, CELF4, SNRPGP15, WEE1, PARD6A, ARFGEF3, SKP1, LRRN2, ADAMTS13, RP6-218J18.2, SCG5, OLFM1, RAB17, RPL38, MED14, PTCHD4, TAGLN3,
FAXC, ZC2HC1A, CEP89, SOX4, GALNT16, ZNF428, RIMS3, PPP2CA, OCIAD2, SUCLG2P4, ARHGDIG, IAH1, NOL7, ATP6V1G1, PROSER1, WASH5P, PLEKHG2, SHISA4, CHMP2A, CLDN19, GP1BB, TTLL6, TMEM255A, DOC2B, KIF5A,
MACIR, HFM1, PLPPR5, CDK5R1, BEX4, RIMBP2, RAB9B, CEP170, ARL10, GET1, CELF3, PLA2G5, VWC2L, MATCAP1, SNAPC3, MTMR6, PDLIM5, UBE2SP2, RPL34P1, CDK5, CLGN, ZNF580, PRTG, PNMA8B, ABI2
